# natriuretic peptide receptor activity

Organism: Homo sapiens
Source: Gene Ontology annotations
Aspect: molecular function
Evidence codes: IBA biological aspect of ancestor; IDA direct assay; IEA electronic annotation; IMP mutant phenotype

Combining with a natriuretic peptide and transmitting the signal to initiate a change in cell activity.

Genes annotated directly (3):
- NPR1 (natriuretic peptide receptor 1): enables, IDA PMID:1660465; IDA PMID:1672777; IEA
- NPR2 (natriuretic peptide receptor 2): enables, IDA PMID:1660465; IDA PMID:1672777; IMP PMID:26980729; IBA; 1 more
- NPR3 (natriuretic peptide receptor 3): enables, IDA PMID:1660465; IBA

Identifier: GO:0016941
Parent terms: is a peptide receptor activity
